Organism: Homo sapiens
Source: Harmonizome dataset GO Biological Process Annotations 2015
Set type: biological process

Genes (16):
ADA, ADK, AK2, AK5, AK9, DGUOK, GUK1, MPG, MUTYH, NUDT1, NUDT15, NUDT16, NUDT18, OGA, OGG1, SAMHD1

Gene list: purine deoxyribonucleotide metabolic process
The chemical reactions and pathways involving purine deoxyribonucleotide, a compound consisting of deoxyribonucleoside (a purine base linked to a deoxyribose sugar) esterified with a phosphate group at either the 3' or 5'-hydroxyl group of the sugar. (Gene Ontology, GO_0009151)
Link: http://amigo.geneontology.org/amigo/term/GO:0009151
